microRNA set: TCEANC
Species: Homo sapiens
Database: miEAA, NPInter mature

microRNAs (9):
hsa-miR-4316, hsa-miR-15b-3p, hsa-miR-188-3p, hsa-miR-371a-3p, hsa-miR-145-3p, hsa-miR-10b-3p, hsa-miR-661, hsa-miR-492, hsa-miR-586
